Gene set: Mucosal Telangiectasiae
Species: Homo sapiens
Database: Harmonizome dataset DisGeNET Gene-Disease Associations
Description: Telangiectasia of the mucosa, the mucous membranes which are involved in absorption and secretion that line cavities that are exposed to the external environment and internal organs. (Human Phenotype Ontology, HP_0100579)
Link: https://www.disgenet.org/browser/0/1/0/C4022020
Set type: disease
Association: gene-disease associations curated from genetic association studies
Measurement: genetic association by data aggregation from genome-wide association and other genetic association studies

Genes (16):
AKT1, ATM, CAV1, CCN2, CCR6, HLA-DRB1, IRF5, KIAA0319L, KLLN, LBR, PIK3CA, PTEN, SDHB, SDHC, SDHD, SEC23B
